# regulation of amide metabolic process

Organism: Homo sapiens
Source: Harmonizome dataset GO Biological Process Annotations 2025
Set type: biological process
Association: gene-biological process associations from curated gene annotations
Measurement: association by literature curation

Genes (8):
- PRKCD (protein kinase C delta)
- SCARB2 (scavenger receptor class B member 2)
- PAQR4 (progestin and adipoQ receptor family member 4)
- TMED10 (transmembrane p24 trafficking protein 10)
- NR1H4 (nuclear receptor subfamily 1 group H member 4)
- SAMD8 (sterile alpha motif domain containing 8)
- PICALM (phosphatidylinositol binding clathrin assembly protein)
- TIGAR (TP53 induced glycolysis regulatory phosphatase)

Link: http://amigo.geneontology.org/amigo/term/GO:0034248
